Organism: Homo sapiens
Source: Enrichr library Rummagene signatures
Set type: gene sets mined from supplementary tables of open-access papers
Resource: https://rummagene.com/

Labelled down (448):
ECT2L, HSD11B2, MAPK8, SORCS1, NOG, ZNF726, RNASE1, TAS2R36, GPR137C, PPP1R26, NCCRP1, DAAM2, ACER2, IL22RA1, B3GALT4, TFDP1, CYP7B1, PRKN, MYPN, FBXO41, ANKRD23, FSTL4, TTC21A, IGSF10, CCDC87,
STAT6, CYP2U1, BCL3, TAS2R31, ACD, PGF, GDF9, PLXNA4, KLF17, MLH3, CCDC73, ZNF117, NR5A2, IGSF9, FBXO15, SYT16, ZMYND10, PLCB2, NTRK2, NGEF, RANBP3L, ASB16, RIMBP3B, CHRNA10, SYNJ2,
ZFPM1, ZNF878, NOS3, PRPH, CABP5, DNAJB5, TMEM178A, RSPO3, TAS2R30, ATP6V1B1, ZER1, TRPM3, RIBC1, F8A2, NR6A1, PMFBP1, GGTLC3, MEI1, RAB19, CXCL1, TEDDM1, TMEM176B, BARX1, EPB41L1, PUDP,
PRSS3, MAPK4, GAB3, ABCA7, SLC16A13, MMP15, SPTSSB, PTK2B, FGD3, GGT2P, ENTREP1, INVS, RDH12, HMX2, CRYM, PHF2, AGAP1, THBS4, PGAP3, PRRT1, C1QTNF3, POU2F2, ABAT, HLA-DRA, STON1,
IL12A, SORBS1, AZGP1, LRP1B, FAM156A, PAOX, VEGFC, DYNLT2B, FBLN7, GBX2, CXCL3, SEPTIN4, RBM43, SLC30A10, FGD4, ECHDC3, NXPH2, LIPT2, CFAP299, CFAP70, ZNF716, ZNF708, PLXND1, GGT3P, MGAT5B,
MNMIP1, SYNDIG1, MAP1LC3A, GFI1, PJVK, CELSR3, NOL3, CELSR2, TAS2R19, PDGFRA, IL20RB, LIF, PTPRM, GPRASP1, CCDC170, UNC5CL, CYBB, PPM1M, CACNB1, LRRFIP2, ST6GALNAC2, DOLK, AMT, USP20, PCDH1,
SNAI2, HMCN1, ANKRD37, ZNF506, BMPER, FFAR2, ZNF90, STX11, MTCL3, DCHS1, IRF2, CCNO, ZNF667, WDR72, SYCE3, TMEM200B, USP35, ADHFE1, VIPR2, NMNAT3, FRMPD2, KLRK1, MAOA, LY96, RBP4,
HTRA1, CENPI, VAMP5, RRAS, TAF1L, ANK1, CFAP53, OASL, RAD9B, RASAL1, NKX2-3, RYR1, NANOS3, EFCAB5, PRDM9, ACSS1, MPL, FAM50B, TAS2R33, PRICKLE4, RIMBP3, ARHGDIG, CRPPA, F8A1, SLC2A10,
SLC5A5, GGT1, GMCL1, BSPRY, ZNF486, MRO, PARP3, PRDM7, GRHL3, ZNF287, TESMIN, CRB3, PDE6B, ANKMY1, TLR3, FREM1, ADRA1B, CXCL2, TAS2R43, KLHL24, IRF5, ADCY7, DNASE1L2, FER1L5, CABCOCO1,
DYNLT2, MEFV, MINAR1, ZNF728, TAS2R50, PPFIA4, KLRC4-KLRK1, CRYAB, PSMB8, DENND4C, PRSS53, GGTLC1, BIN3, B3GNT9, ZNF732, MESP1, SYDE1, UBTD1, ARHGAP24, TSPAN11, TMEM184A, DKK3, ZFYVE27, STXBP1, TIGD4,
TPRG1, NRBP2, ARFRP1, FAM110C, CNTFR, ST8SIA6, LPAR6, UTY, F8A3, TFDP3, MX1, MX2, LIMD2, RIMBP3C, HACD2, AIRE, ABHD1, FKBP15, BMERB1, PLEKHG6, ZFP42, ITGAX, PNMT, FAM149A, PCSK4,
MYOM3, RAB43, ZNF583, KCNA7, USP51, DYRK3, SDR16C5, DECR2, TAS2R46, LRRC20, CD99L2, CERKL, GMCL2, APBA1, GFRAL, TAS2R45, RNF207, FGF5, PPEF2, HCST, ICOSLG, CYP2S1, ACE, RIGI, NLRP3,
RNF144A, ACOT4, CLCN5, LMO2, FAM156B, TMEM63A, PALM, PRSS3P2, PRIMA1, SPACA5B, NT5E, ZNF385C, DAPL1, DMRT2, ZBTB47, PRICKLE3, HECW2, DNAJC25, CDH1, CA11, GAL3ST4, EFNB3, MAN1C1, TTLL3, GGTLC2,
TMC6, RAMP1, CDK18, IGSF8, PIP5K1B, PRSS8, MAOB, ZNF595, ODF4, MAPRE3, NOS1, COL2A1, PAK3, ANXA9, ZNF423, GRIK4, NIPAL1, SLC4A8, BEAN1, ZFP41, PHYHIPL, FHIP1A, TBC1D16, KRTCAP3, GAS7,
CLDN7, AP3B2, CAPN5, ZNF688, ZKSCAN3, IGSF11, NAAA, ITPRID1, AMOT, PRSS1, FGF23, MOB3C, LRRC75A, FRMPD2B, CFAP61, SPACA5, SNTG2, TAF1, WDR97, SNED1, KIAA1958, G6PC2, IRS4, RGS5, HTR3A,
MAMSTR, ZNF354C, ZNF679, DDX60, GPR85, OCEL1, PLEC, PDK4, DNAJC25-GNG10, TSPAN4, MYLK4, PRSS2, HMGCLL1, CLIC5, NAA35, KCNE3, SCUBE2, HIF3A, STON1-GTF2A1L, SEC24B, CD70, MVB12B, FOXE1, IGFBP4, BRICD5,
CARD9, VPS9D1, TAS2R20, MYLK, MKX, ZNF718, TCEA2, CCDC180, TMEM63C, ZNF735, SACK1B, AKNA, TXNRD3, PDE1B, RAB33A, SOX18, PCSK9, LY6K, DYNLRB2, HCFC1R1, AGBL2, AQP3, ZKSCAN4, RHBDL3, LMTK1,
RASSF2, PRRT2, SCARA3, SLC9B1, GRAMD1C, MSH5, COL25A1, LRCH3, PLCD1, SVEP1, SHISA4, BMP3, ZNF490, SCN8A, ZNF722, ADPRH, MAPK15, PCDHA9, ACADS, TDRD7, DNAAF4, DNER, ADAMTS1

Gene list: PMC5987482-12864 2018 4810 MOESM3 ESM.xlsx-Intersection DOWN-Table S3 Gene Enrichment Analysis Of DEGs From The CCHCR1 Cell Lines Based On RNAseq
Study: PMC5987482
